# ETHOPROPAZINE HYDROCHLORIDE

Organism: Homo sapiens
Source: DGIdb

Targets (7):
- USP1 (ubiquitin specific peptidase 1): DTC
- TP53 (tumor protein p53): DTC
- ALOX15B (arachidonate 15-lipoxygenase type B): DTC
- CHRM1 (cholinergic receptor muscarinic 1): inhibitor; ChEMBL
- MAPT (microtubule associated protein tau): DTC
- ALOX12 (arachidonate 12-lipoxygenase, 12S type): DTC
- ALOX15 (arachidonate 15-lipoxygenase): DTC
